Relations of Homo sapiens VIT in curated interaction databases, through Pathway Commons

VIT interacts with COCH (IntAct/BioGRID) [PMID 28514442, 33961781]; HSPA5 (IntAct/BioGRID) [PMID 28514442, 33961781].